positive regulation of double-strand break repair via homologous recombination
Drosophila melanogaster, Gene Ontology annotations

Any process that activates or increases the frequency, rate or extent of double-strand break repair via homologous recombination.

Identifier: GO:1905168
Synonyms: positive regulation of HDR; positive regulation of homologous recombinational repair; positive regulation of homology-directed repair; positive regulation of HRR; positive regulation of Rad51-dependent recombinational repair; positive regulation of Rhp51-dependent recombinational repair
Parent terms: is a regulation of double-strand break repair via homologous recombination; is a positive regulation of DNA recombination; is a positive regulation of double-strand break repair
Regulates: positively regulates double-strand break repair via homologous recombination
Aspect: biological process
Evidence codes: IEA electronic annotation; IMP mutant phenotype

Genes annotated directly (2):
- puf (puffyeye): involved in, IMP PMID:35393473
- Skp2 (S-phase kinase-associated protein 2): involved in, IEA
